Scarturus elater: curated Gene Ontology annotations
Source: UniProt-GOA
Evidence codes: ISS sequence or structural similarity

mitochondrial inner membrane (cellular component, GO:0005743)
- MT-CYB (Cytochrome b): located in, ISS
